Organism: Homo sapiens
Source: Rat Genome Database disease ontology annotations
Evidence codes: IEP expression pattern

Genes annotated directly (1):
- SPINK5 (serine peptidase inhibitor Kazal type 5): IEP PMID:32101459

Disease: centrilobular emphysema
This disease is a type of emphysema characterized by destroyed centrilobular alveolar walls and enlargement of respiratory bronchioles and associated alveoli. This is the commonest form of emphysema in cigarette smokers.
Identifier: DOID:9009384
Synonyms: centriacinar emphysema
Parent terms: is a pulmonary emphysema
